# Microbe Perturbations from GEO

Organism: Homo sapiens
Source: Enrichr library Enrichr Libraries Most Popular Genes
Set type: genes that appear most often in gene set libraries or data types
Resource: http://amp.pharm.mssm.edu/Enrichr

Up-regulated or higher (105):
- CASP4 (caspase 4)
- PSMB8 (proteasome 20S subunit beta 8)
- IFITM3 (interferon induced transmembrane protein 3)
- ISG15 (ISG15 ubiquitin like modifier)
- CEBPB (CCAAT enhancer binding protein beta)
- PLAC8 (placenta associated 8)
- IRF7 (interferon regulatory factor 7)
- MX1 (MX dynamin like GTPase 1)
- IRGM (immunity related GTPase M)
- CXCL1 (C-X-C motif chemokine ligand 1)
- LCN2 (lipocalin 2)
- NFKBIZ (NFKB inhibitor zeta)
- STAT1 (signal transducer and activator of transcription 1)
- S100A9 (S100 calcium binding protein A9)
- C3 (complement C3)
- CD274 (CD274 molecule)
- RGS1 (regulator of G protein signaling 1)
- TGTP1
- S100A6 (S100 calcium binding protein A6)
- ACTG1 (actin gamma 1)
- NFKBIA (NFKB inhibitor alpha)
- CD74 (CD74 molecule)
- CCL2 (C-C motif chemokine ligand 2)
- IL6 (interleukin 6)
- TIMP1 (TIMP metallopeptidase inhibitor 1)
- PSME2 (proteasome activator subunit 2)
- ISG20 (interferon stimulated exonuclease gene 20)
- CCL5 (C-C motif chemokine ligand 5)
- TMSB10 (thymosin beta 10)
- FCER1G (Fc epsilon receptor Ig)
- IER3 (immediate early response 3)
- IFIT1 (interferon induced protein with tetratricopeptide repeats 1)
- PGK1 (phosphoglycerate kinase 1)
- LILRB4 (leukocyte immunoglobulin like receptor B4)
- GAPDH (glyceraldehyde-3-phosphate dehydrogenase)
- IFIT2 (interferon induced protein with tetratricopeptide repeats 2)
- HSPA8 (heat shock protein family A (Hsp70) member 8)
- PTGS2 (prostaglandin-endoperoxide synthase 2)
- B2M (beta-2-microglobulin)
- SAA3P (serum amyloid A3, pseudogene)
- SRGN (serglycin)
- MNDA (myeloid cell nuclear differentiation antigen)
- ATF3 (activating transcription factor 3)
- TAP1 (transporter 1, ATP binding cassette subfamily B member)
- RPL41 (ribosomal protein L41)
- TYROBP (transmembrane immune signaling adaptor TYROBP)
- S100A8 (S100 calcium binding protein A8)
- RTP4 (receptor transporter protein 4)
- LDHA (lactate dehydrogenase A)
- IFITM2 (interferon induced transmembrane protein 2)
- PLEK (pleckstrin)
- GZMB (granzyme B)
- PSMA6 (proteasome 20S subunit alpha 6)
- DUSP1 (dual specificity phosphatase 1)
- SAT1 (spermidine/spermine N1-acetyltransferase 1)
- HMOX1 (heme oxygenase 1)
- CXCL2 (C-X-C motif chemokine ligand 2)
- TUBA1B (tubulin alpha 1b)
- CTSS (cathepsin S)
- IL1B (interleukin 1 beta)
- PRDX1 (peroxiredoxin 1)
- CXCL10 (C-X-C motif chemokine ligand 10)
- FOS (Fos proto-oncogene, AP-1 transcription factor subunit)
- GBP3 (guanylate binding protein 3)
- LY6S (lymphocyte antigen 6 family member S)
- CXCL9 (C-X-C motif chemokine ligand 9)
- GBP2 (guanylate binding protein 2)
- BST2 (bone marrow stromal cell antigen 2)
- TNFAIP3 (TNF alpha induced protein 3)
- PPA1 (inorganic pyrophosphatase 1)
- CDKN1A (cyclin dependent kinase inhibitor 1A)
- H2AZ1 (H2A.Z variant histone 1)
- BASP1 (brain abundant membrane attached signal protein 1)
- IRF1 (interferon regulatory factor 1)
- MAFF (MAF bZIP transcription factor F)
- PLAUR (plasminogen activator, urokinase receptor)
- IFI30 (IFI30 lysosomal thiol reductase)
- IFI44 (interferon induced protein 44)
- S100A11 (S100 calcium binding protein A11)
- TMSB4X (thymosin beta 4 X-linked)
- LGALS3 (galectin 3)
- LGALS1 (galectin 1)
- CCL3 (C-C motif chemokine ligand 3)
- IFIT3 (interferon induced protein with tetratricopeptide repeats 3)
- AW112010
- ANXA2 (annexin A2)
- USP18 (ubiquitin specific peptidase 18)
- SLFN2
- OASL2
- IFITM1 (interferon induced transmembrane protein 1)
- SLPI (secretory leukocyte peptidase inhibitor)
- RSAD2 (radical S-adenosyl methionine domain containing 2)
- EGR1 (early growth response 1)
- NAMPT (nicotinamide phosphoribosyltransferase)
- LGALS3BP (galectin 3 binding protein)
- IRGM2
- GBP7 (guanylate binding protein 7)
- ANXA1 (annexin A1)
- IL1RN (interleukin 1 receptor antagonist)
- GLRX (glutaredoxin)
- IFIH1 (interferon induced with helicase C domain 1)
- LY6C1
- NFIL3 (nuclear factor, interleukin 3 regulated)
- PSMB9 (proteasome 20S subunit beta 9)
- IFI47

Down-regulated or lower (107):
ACTB, ANP32B, ARHGDIB, ATP1B1, ATP5F1A, CHCHD2, CLK1, COXFA4, CRIP1, CST3, DDX5, DNAJA1, DYNLL1, EEF1A1, EEF1B2, EEF2, EGR1, EIF4A2, FAU, FOS, FTH1, GABARAP, GPX1, GSTP1, H2AZ1,
HBB-B1, HMGN1, HNRNPH1, HSP90AA1, HSP90AB1, HSPA8, HSPH1, ID3, ITM2B, LGALS1, MSN, MT-CO2, NDUFA1, OAZ1, PABPC1, PDCD4, PFN1, PTMA, RGS2, RPL10A, RPL11, RPL13, RPL13A, RPL19, RPL21,
RPL23, RPL23A, RPL26, RPL27, RPL3, RPL32, RPL34, RPL35, RPL35A, RPL36, RPL36A, RPL37A, RPL38, RPL39, RPL4, RPL5, RPL6, RPL7, RPL7A, RPL8, RPL9, RPLP0, RPLP1, RPLP2, RPS11,
RPS13, RPS14, RPS15, RPS17, RPS2, RPS20, RPS21, RPS23, RPS24, RPS26, RPS28, RPS29, RPS3, RPS4X, RPS5, RPS7, RPS8, S1PR1, SELENOP, SGK1, SLC25A3, SLC25A5, SOD1, SRSF5, TGFBI,
TMA7, TMSB4X, TPT1, TUBA1A, TXNIP, UBA52, UQCRH
